# Tremor

Organism: Homo sapiens
Source: Enrichr library DisGeNET
Set type: genes associated with a disease
Resource: https://www.disgenet.org

Genes (225):
TTC19, GCH1, FGF14, NUS1, SAMD12, MAPT, MYO5A, PRICKLE1, LMNB1, HPCA, SLC50A1, CTC1, MMAA, TIMM8A, LRPPRC, WFS1, LIMK1, MEN1, MAP2K5, TPI1, ADORA2A, CTSF, TOR1A, ACE, PCBD1,
POLG, SURF1, TACR3, SLC2A1, PDGFRB, BMAL1, PCDH19, ASAH1, GTF2I, ADAR, FLNA, MMACHC, CNTN2, RGS6, HTRA2, C19orf12, IREB2, SCYL1, AGTR2, HTR2C, PRNP, GTF2IRD1, SLC18A2, ACHE, PEX2,
ADAMTS13, EGR2, GOSR2, SQSTM1, RENBP, TMED10, TPT1, DAB1, ELN, QDPR, UROC1, FTL, PPP2R2B, PAH, TCIRG1, DNAJC13, HCN1, TNFSF11, SCN1A, SCN1B, NEUROD1, SLC39A4, PLA2G6, MECP2, TMEM67,
GABBR1, HTR2A, NUFIP2, APOE, SNCA, CXCL8, MME, PNP, SLC30A10, DCTN1, ANO3, RRAS, TRH, STXBP1, TUBB4B, SPAST, CACNA1A, ATXN8OS, TPO, LYST, AOX1, SCN2A, HNF1A, GABRA3, FSHMD1A,
PDGFB, ADRA2B, CDK5R1, LRRK2, SGCE, TBL2, GFAP, TSFM, FUS, CHRM4, ICAM1, PTGES3, HNMT, SNORD118, HMGA2, ERCC6, SPR, ASPA, SKOR1, AR, SLC6A3, HNF4A, ATP13A2, TMEM70, GABRQ,
DRD3, GAD1, VPS35, FMR1, ATP7B, ERCC8, WDR45, OPA1, WDR81, TNNT1, UCN3, MCF2L, GNAL, KCNC1, ATP7A, SFXN4, DNAJC6, GABRG2, RASA1, CYP2D6, DPM1, ASS1, HTR1A, PRKN, CWF19L1,
CUL4B, GAK, BSCL2, SYNJ1, LINGO1, PRKRA, CTNND2, TH, KCNA1, POLR1C, IL10, SETX, CA8, DDOST, BAZ1B, PTS, NAXE, GABRA1, SLC39A14, LEMD3, C9orf72, ADORA1, RFC2, LAMP2, KCNJ18,
SREBF1, ATM, FBXO7, CCDC62, SCN8A, KCNA2, ITPR1, MYH14, SPG11, KCNA3, CLCN7, SCN9A, SLC20A2, ATXN8, ITM2B, SNX10, PLP1, TRAPPC11, NONO, VPS13A, APTX, MPZ, GJB1, NEU1, TTR,
CABIN1, LRP2, OPA3, DARS2, TGM6, SLC6A17, FIG4, CP, STARD7, ADA2, PIGN, CDH23, CACNA1S, DRD2, IL6, ADRB2, AARS2, GRM1, PANK2, CYP27A1, PMPCA, TAF1, SLC35F1, CLIP2, MARCHF6
